Organism: Mus musculus
Source: miEAA, GO Annotations indirect mature

microRNAs (54):
mmu-miR-101a-3p, mmu-miR-101b-3p, mmu-miR-106a-5p, mmu-miR-107-3p, mmu-miR-1187, mmu-miR-1198-5p, mmu-miR-129-5p, mmu-miR-144-3p, mmu-miR-148a-3p, mmu-miR-17-3p, mmu-miR-1892, mmu-miR-1927, mmu-miR-1930-5p, mmu-miR-199a-5p, mmu-miR-201-5p, mmu-miR-20b-5p, mmu-miR-210-3p, mmu-miR-221-3p, mmu-miR-24-3p, mmu-miR-26a-5p, mmu-miR-29a-3p, mmu-miR-31-5p, mmu-miR-329-3p, mmu-miR-340-5p, mmu-miR-342-3p,
mmu-miR-350-3p, mmu-miR-362-3p, mmu-miR-362-5p, mmu-miR-377-3p, mmu-miR-466a-5p, mmu-miR-466d-5p, mmu-miR-466e-5p, mmu-miR-466f-3p, mmu-miR-466h-5p, mmu-miR-466i-3p, mmu-miR-466i-5p, mmu-miR-466j, mmu-miR-466k, mmu-miR-466l-5p, mmu-miR-466m-3p, mmu-miR-466m-5p, mmu-miR-466n-5p, mmu-miR-466o-3p, mmu-miR-466p-5p, mmu-miR-500-3p, mmu-miR-501-3p, mmu-miR-5101, mmu-miR-511-3p, mmu-miR-5120, mmu-miR-669m-5p,
mmu-miR-677-5p, mmu-miR-703, mmu-miR-741-3p, mmu-miR-9-5p

microRNA set: regulation of transcription from RNA polymerase II promoter in response to oxidative stress (GO:0043619)
